Compound: CEP-6331
Species: Homo sapiens
Database: Probes & Drugs

Targets (7):
- FLT4 (fms related receptor tyrosine kinase 4): biochemical pActivity 5.61
- FYN (FYN proto-oncogene, Src family tyrosine kinase): biochemical pActivity 5.92
- KDR (kinase insert domain receptor): biochemical pActivity 5.47
- MAP3K10 (mitogen-activated protein kinase kinase kinase 10): biochemical pActivity 5.73
- MAP3K11 (mitogen-activated protein kinase kinase kinase 11): biochemical pActivity 7.19
- MAP3K9 (mitogen-activated protein kinase kinase kinase 9): biochemical pActivity 7.58; cellular pActivity 7.48
- NTRK1 (neurotrophic receptor tyrosine kinase 1): biochemical pActivity 5.98
